GO term: transcription preinitiation complex
Species: Schizosaccharomyces pombe
Database: Gene Ontology annotations
Description: A protein-DNA complex composed of proteins binding promoter DNA to form the transcriptional preinitiation complex (PIC), the formation of which is a prerequisite for transcription.
Identifier: GO:0097550
Synonyms: DNA-templated transcriptional preinitiation complex; transcriptional pre-initiation complex; transcriptional preinitiation complex
Parent terms: is a protein-DNA complex
Aspect: cellular component
Evidence codes: IBA biological aspect of ancestor

Genes annotated directly (3):
- brf1 (transcription factor TFIIIB subunit Brf1): part of, IBA
- ptr8 (transcription factor TFIIH complex ERCC-3 subunit Ptr8): part of, IBA
- sua7 (transcription factor TFIIB): part of, IBA
